Organism: Mus musculus
Source: Mouse Genome Informatics, Mammalian Phenotype annotations of single-gene genotypes

Genes whose perturbation gives this phenotype (19):
- Bpgm (2,3-bisphosphoglycerate mutase): Bpgm<m1Pgrs>/Bpgm<m1Pgrs> PMID:32966787
- Cpox (coproporphyrinogen oxidase): Cpox<Rbc16>/Cpox<+> PMID:28600349
- Dcc (DCC netrin 1 receptor): Dcc<Tg(H2-Kb-Jak2*V617F)1Shmd>/Dcc<+> PMID:18033315
- Fancd2 (Fanconi anemia, complementation group D2): Fancd2<em1Tzh>/Fancd2<em1Tzh> PMID:31078270
- Fbxo7 (F-box protein 7): Fbxo7<tm1a(EUCOMM)Wtsi>/Fbxo7<tm1a(EUCOMM)Wtsi> PMID:30840666
- Ifng (interferon gamma): Ifng<tm1.1Hayg>/Ifng<tm1.1Hayg> PMID:25342713
- Irf2bp2 (interferon regulatory factor 2 binding protein 2): Irf2bp2<Gt(IST11591C1)Tigm>/Irf2bp2<Gt(IST11591C1)Tigm> PMID:26593974
- Kit (Kit proto-oncogene receptor tyrosine kinase): Kit<tm3.1Bsm>/Kit<tm3.1Bsm> PMID:19100679
- Lcn2 (lipocalin 2): Lcn2<tm1Mrgr>/Lcn2<tm1Mrgr> PMID:21507940
- Mcm3 (minichromosome maintenance complex component 3): Mcm3<tm1.1Geno>/Mcm3<tm1.1Geno> PMID:26456157
- Mirc12: Mirc12<tm1.1Doca>/Mirc12<tm1.1Doca> PMID:21791432
- Picalm (phosphatidylinositol binding clathrin assembly protein): Picalm<tm1.2Tmae>/Picalm<tm1.2Tmae> PMID:25552701
- Pklr (pyruvate kinase liver and red blood cell): Pklr<slc>/Pklr<slc> PMID:7492793
- Plek2 (pleckstrin 2): Plek2<tm1Pji>/Plek2<tm1Pji> PMID:29202466
- Polg (polymerase (DNA directed), gamma): Polg<tm1Prol>/Polg<tm1Prol> PMID:19734452
- Prkab1 (protein kinase, AMP-activated, beta 1 non-catalytic subunit): Prkab1<tm1b(KOMP)Wtsi>/Prkab1<tm1b(KOMP)Wtsi> PMID:27666489
- Slc48a1 (solute carrier family 48 (heme transporter), member 1): Slc48a1<em1Ih>/Slc48a1<em1Ih> PMID:31571584
- Tsc22d3 (TSC22 domain family, member 3): Tsc22d3<tm1.2Hum>/Y PMID:22556341
- Unc93b1 (unc-93 homolog B1, TLR signaling regulator): Unc93b1<tm1.1Kmiy>/Unc93b1<tm1.1Kmiy> PMID:21683627

Further genes annotated to more specific terms (6):
Ank1, Cd59b, Klf1, Pdgfb, Spta1, Ttc7

Phenotype: increased erythroblast number
greater number of the nucleated precursor of erythrocytes
Identifier: MP:0011178
Parent terms: is a abnormal erythroblast number; is a increased myeloid cell number
Child terms with annotated genes: erythroblastosis (6)
